IWR-1-endo
Homo sapiens, Probes & Drugs

Targets (4):
- PARP1 (poly(ADP-ribose) polymerase 1): biochemical pActivity 4.0
- PARP2 (poly(ADP-ribose) polymerase 2): biochemical pActivity 4.46
- TNKS (tankyrase): biochemical pActivity 6.88; cellular pActivity 6.88
- TNKS2 (tankyrase 2): cellular pActivity 6.1
